mir421
Homo sapiens, Harmonizome dataset GeneRIF Biological Term Annotations

microRNA 421. microRNAs (miRNAs) are short (20-24 nt) non-coding RNAs that are involved in post-transcriptional regulation of gene expression in multicellular organisms by affecting both the stability and translation of mRNAs. miRNAs are transcribed by RNA polymerase II as part of capped and polyadenylated primary transcripts (pri-miRNAs) that can be either protein-coding or non-coding. The primary transcript is cleaved by the Drosha ribonuclease III enzyme to produce an approximately 70-nt stem-loop precursor miRNA (pre-miRNA), which is further cleaved by the cytoplasmic Dicer ribonuclease to generate the mature miRNA and antisense miRNA star (miRNA*) products. The mature miRNA is incorporated into a RNA-induced silencing complex (RISC), which recognizes target mRNAs through imperfect base pairing with the miRNA and most commonly results in translational inhibition or destabilization of the target mRNA. The RefSeq represents the predicted microRNA stem-loop. [provided by RefSeq, Sep 2009] (NCBI Entrez Gene Database, 693122)

Set type: biological term
Association: gene-biological term associations from literature-supported statements describing functions of genes
Measurement: association by literature curation

Genes (10):
MIR421, CASP3, SERPINE1, MIR30C2, SMAD4, MEN1, ACE2, NR1H4, FOXO4, ATM
